SLC12A7 (Homo sapiens): relations recorded in curated interaction databases

SLC12A7 interacts with ACVR2B (BioGRID) [PMID 33961781]; APOA1 (IntAct) [PMID 33845483]; ARF6 (BioGRID) [PMID 34079125]; C11orf52 (BioGRID) [PMID 34079125]; C3orf52 (BioGRID) [PMID 33961781]; C5AR2 (IntAct/BioGRID) [PMID 28514442, 33961781]; CANX (BioGRID) [PMID 35271311]; CAV1 (BioGRID) [PMID 34079125]; CD79A (BioGRID) [PMID 33961781]; CDC42 (BioGRID) [PMID 31871319]; CFTR (IntAct) [PMID 36012204]; CLGN (BioGRID) [PMID 33961781]; CLRN2 (BioGRID) [PMID 33961781]; CLSTN2 (BioGRID) [PMID 33961781]; CTDSPL (IntAct/BioGRID) [PMID 27880917]; CYP2C18 (BioGRID) [PMID 33961781]; DIO3 (BioGRID) [PMID 33961781]; DIRAS3 (BioGRID) [PMID 34079125]; DPM2 (BioGRID) [PMID 33961781]; ELOVL5 (BioGRID) [PMID 34079125]; EVA1C (BioGRID) [PMID 33961781]; FBXO2 (BioGRID) [PMID 33961781]; FGFR3 (HPRD) [PMID 16169070]; FLOT1 (BioGRID) [PMID 34079125]; FSHR (IntAct/BioGRID) [PMID 28514442].
SLC12A7 interacts with GBA1 (BioGRID) [PMID 34644545]; GFRA3 (BioGRID) [PMID 33961781]; GJA1 (BioGRID) [PMID 34079125]; GJB1 (IntAct/BioGRID) [PMID 32296183]; GJD3 (BioGRID) [PMID 34079125]; GP9 (BioGRID) [PMID 33961781]; GPR21 (IntAct/BioGRID) [PMID 28514442, 33961781]; GPR61 (IntAct/BioGRID) [PMID 32296183]; HLA-DQA1 (BioGRID) [PMID 33961781]; HRAS (BioGRID) [PMID 30442766]; KCNE3 (BioGRID) [PMID 33961781]; KCNJ2 (IntAct) [PMID 32541000]; KCNK3 (IntAct) [PMID 36012204]; KLRC4 (BioGRID) [PMID 33961781]; KRAS (BioGRID) [PMID 30442766, 30639242, 34079125]; LAMP1 (BioGRID) [PMID 34079125]; LAMTOR1 (BioGRID) [PMID 34079125]; LGALS1 (BioGRID) [PMID 33961781]; LGALS3 (IntAct/BioGRID) [PMID 26186194, 28514442, 33961781]; LGALS7 (BioGRID) [PMID 33961781]; LGALS7B (BioGRID) [PMID 33961781]; LGALS8 (IntAct/BioGRID) [PMID 26186194, 28514442, 33961781]; LGALS9 (IntAct/BioGRID) [PMID 26186194, 28514442, 33961781]; LGALS9B (BioGRID) [PMID 33961781]; LGALS9C (IntAct/BioGRID) [PMID 26186194, 28514442, 33961781].
SLC12A7 interacts with LRRC55 (BioGRID) [PMID 33961781]; LYN (BioGRID) [PMID 34079125]; MARCHF4 (BioGRID) [PMID 33961781]; MARCKS (BioGRID) [PMID 34079125]; MGA (IntAct/BioGRID) [PMID 30021884]; MS4A13 (IntAct/BioGRID) [PMID 32296183]; MS4A15 (BioGRID) [PMID 33961781]; NMUR2 (IntAct/BioGRID) [PMID 28514442, 33961781]; NRAS (BioGRID) [PMID 30442766, 30639242]; NRN1 (IntAct/BioGRID) [PMID 28514442, 33961781]; OCLN (BioGRID) [PMID 34079125]; OPRD1 (IntAct/BioGRID) [PMID 32296183]; OR10H1 (BioGRID) [PMID 33961781]; OR10H2 (BioGRID) [PMID 33961781]; OR1D4 (BioGRID) [PMID 33961781]; OR4N2 (BioGRID) [PMID 33961781]; OTP (IntAct/BioGRID) [PMID 32296183]; PCDHB3 (BioGRID) [PMID 33961781]; PIGH (BioGRID) [PMID 33961781]; POPDC2 (BioGRID) [PMID 26186194]; PSCA (BioGRID) [PMID 33961781]; PTGIR (IntAct/BioGRID) [PMID 28514442, 33961781]; PTH1R (BioGRID) [PMID 26186194]; RAB11A (BioGRID) [PMID 34079125]; RAB2A (BioGRID) [PMID 34079125].
SLC12A7 interacts with RAB35 (BioGRID) [PMID 34079125]; RAB4A (BioGRID) [PMID 34079125]; RAB5A (BioGRID) [PMID 34079125]; RAB5C (BioGRID) [PMID 34079125]; RAB7A (BioGRID) [PMID 34432599]; RAB9A (BioGRID) [PMID 34079125]; RAC1 (BioGRID) [PMID 31871319]; RAC2 (BioGRID) [PMID 31871319]; RAC3 (BioGRID) [PMID 31871319]; RELT (BioGRID) [PMID 33961781]; RHOA (BioGRID) [PMID 31871319]; RHOB (BioGRID) [PMID 31871319, 34079125]; RHOC (BioGRID) [PMID 31871319]; RHOD (BioGRID) [PMID 31871319]; RHOF (BioGRID) [PMID 31871319]; RHOG (BioGRID) [PMID 31871319]; RHOH (BioGRID) [PMID 31871319]; RHOJ (BioGRID) [PMID 31871319]; RHOQ (BioGRID) [PMID 31871319]; RHOU (BioGRID) [PMID 31871319]; RHOV (BioGRID) [PMID 31871319]; RIGI (BioGRID) [PMID 32513696]; RND1 (BioGRID) [PMID 31871319]; RND2 (BioGRID) [PMID 31871319]; RND3 (BioGRID) [PMID 31871319].
SLC12A7 interacts with RXFP1 (BioGRID) [PMID 33961781]; SERINC2 (BioGRID) [PMID 32296183]; SIDT2 (BioGRID) [PMID 33961781]; SLC10A1 (IntAct/BioGRID) [PMID 32296183]; SLC10A6 (IntAct/BioGRID) [PMID 32296183]; SLC12A4 (BioGRID) [PMID 33961781]; SLC17A2 (IntAct/BioGRID) [PMID 28514442]; SLC31A1 (BioGRID) [PMID 33961781]; SLC35C2 (IntAct/BioGRID) [PMID 32296183]; SMG5 (HPRD) [PMID 14636577]; SRPRB (BioGRID) [PMID 33961781]; STX4 (BioGRID) [PMID 34079125]; STX6 (BioGRID) [PMID 34079125]; STX7 (BioGRID) [PMID 34079125]; TGOLN2 (IntAct/BioGRID) [PMID 29568061]; TLCD3A (BioGRID) [PMID 33961781]; TMBIM6 (IntAct/BioGRID) [PMID 32296183]; TMC4 (BioGRID) [PMID 33961781]; TMED7 (BioGRID) [PMID 33961781]; TMEM147 (IntAct/BioGRID) [PMID 32296183]; TMEM17 (IntAct/BioGRID) [PMID 26638075]; TMEM204 (BioGRID) [PMID 33961781]; TMEM237 (IntAct/BioGRID) [PMID 32296183]; TMEM54 (IntAct/BioGRID) [PMID 32296183]; TREML2 (BioGRID) [PMID 33961781].
SLC12A7 interacts with TRIM25 (BioGRID) [PMID 29117863]; TSPAN17 (BioGRID) [PMID 33961781]; TTYH1 (BioGRID) [PMID 33961781]; VIRMA (BioGRID) [PMID 29507755]; YIPF6 (IntAct/BioGRID) [PMID 32296183]; ZDHHC12 (BioGRID) [PMID 33961781]; ZFPL1 (BioGRID) [PMID 34079125]; ZNRF4 (IntAct/BioGRID) [PMID 28514442, 33961781]; ZRANB1 (BioGRID) [PMID 35944360].